Organism: Homo sapiens
Source: Harmonizome dataset GeneSigDB Published Gene Signatures
Set type: PubMedID
Association: gene-PubMedID associations by PubMedID of publication reporting gene signature
Measurement: association by data aggregation

Genes (25):
- OSGIN2 (oxidative stress induced growth inhibitor family member 2)
- NKX2-5 (NK2 homeobox 5)
- NKX2-8 (NK2 homeobox 8)
- ARHGDIB (Rho GDP dissociation inhibitor beta)
- NKX3-1 (NK3 homeobox 1)
- IGFBP7 (insulin like growth factor binding protein 7)
- ELF1 (E74 like ETS transcription factor 1)
- SPATA22 (spermatogenesis associated 22)
- MBNL2 (muscleblind like splicing regulator 2)
- SOX17 (SRY-box transcription factor 17)
- IGFBP6 (insulin like growth factor binding protein 6)
- PCDHB5 (protocadherin beta 5)
- MYADML (myeloid associated differentiation marker like (pseudogene))
- S1PR1 (sphingosine-1-phosphate receptor 1)
- IL1A (interleukin 1 alpha)
- JAG1 (jagged canonical Notch ligand 1)
- COL1A2 (collagen type I alpha 2 chain)
- MAPK8 (mitogen-activated protein kinase 8)
- SPAG17 (sperm associated antigen 17)
- CD99L2 (CD99 molecule like 2)
- ASAP2 (ArfGAP with SH3 domain, ankyrin repeat and PH domain 2)
- SPAM1 (sperm adhesion molecule 1)
- MDM2 (MDM2 proto-oncogene)
- EPHX1 (epoxide hydrolase 1)
- SOX7 (SRY-box transcription factor 7)

Set: 17711579-Table4
Study: PMID:17711579
Link: http://genesigdb.org/genesigdb/signaturedetail.jsp?signatureId=17711579-Table4
